Esrra (estrogen related receptor, alpha)
Mus musculus, RegNetwork

Targets (7):
- Esrrb (estrogen related receptor, beta)
- Sirt1 (sirtuin 1)
- Crebzf (CREB/ATF bZIP transcription factor)
- Hdac8 (histone deacetylase 8)
- Kat2b (K(lysine) acetyltransferase 2B)
- Tfcp2l1 (transcription factor CP2-like 1)
- Ppargc1a (peroxisome proliferative activated receptor, gamma, coactivator 1 alpha)
